Organism: Homo sapiens
Source: TISSUES (Jensen lab), knowledge channel; confidence from 1 to 5
Aspect: BrendaTissueOBO

Genes annotated directly: confidence 4, UniProtKB-RC (26):
- APC (APC regulator of Wnt signaling pathway)
- CD82 (CD82 molecule)
- CFLAR (CASP8 and FADD like apoptosis regulator)
- CXCR4 (C-X-C motif chemokine receptor 4)
- FAS (Fas cell surface death receptor)
- FASTK (Fas activated serine/threonine kinase)
- HMGN2 (high mobility group nucleosomal binding domain 2)
- HSP90AA1 (heat shock protein 90 alpha family class A member 1)
- ICOSLG (inducible T cell costimulator ligand)
- IL13 (interleukin 13)
- IRAK3 (interleukin 1 receptor associated kinase 3)
- KIR3DL1 (killer cell immunoglobulin like receptor, three Ig domains and long cytoplasmic tail 1)
- KTN1 (kinectin 1)
- LCK (LCK proto-oncogene, Src family tyrosine kinase)
- MKKS (MKKS centrosomal shuttling protein)
- NFATC1 (nuclear factor of activated T cells 1)
- NR1D2 (nuclear receptor subfamily 1 group D member 2)
- NRTN (neurturin)
- POU2AF1 (POU class 2 homeobox associating factor 1)
- SIPA1 (signal-induced proliferation-associated 1)
- SLC7A5 (solute carrier family 7 member 5)
- STAMBP (STAM binding protein)
- STAMBPL1 (STAM binding protein like 1)
- TNFRSF10D (TNF receptor superfamily member 10d)
- TSPAN7 (tetraspanin 7)
- UBE2D2 (ubiquitin conjugating enzyme E2 D2)

Term: peripheral blood mononuclear cell
A mixture of monocytes and lymphocytes; blood leucocytes from which granulocytes have been separated and removed.
Identifier: BTO:0001025
Parent terms: is a mononuclear cell; part of peripheral blood
Child terms with annotated genes: peripheral blood lymphocyte (26)
